Organism: Drosophila melanogaster
Source: FlyEnrichr library GO Biological Process GeneRIF Predicted zscore
Set type: genes predicted for the term from their co-expression with genes already linked to it

Genes (76):
AGO2, ALiX, Ask1, Atg2, cathD, Chc, cher, cora, cpa, crc, CrebB, crq, Dark, dia, dl, Dredd, EndoGI, Ets21C, Exo84, gammaCOP, gbb, Gtpx, Hem, Hml, Hnf4,
Idgf3, Indy, IP3K2, Jra, Khc, kst, l(2)gd1, LanB1, LKRSDH, loco, MAPk-Ak2, mew, Mfe2, Mlc-c, Mmp1, modSP, mthl10, Myo31DF, mys, pain, parvin, PGRP-LF, pirk, PPO1, PPO2,
puc, Rab6, Rab7, raw, Rel, Rho1, Sap-r, Sara, scb, schlank, shrb, Sply, Spn42Da, Sr-CI, SREBP, stac, Stat92E, stck, subdued, Syb, Tep4, Tig, TM9SF2, unc-45, Vps2,
Xbp1

Gene set: melanization defense response (GO:0035006)
